Phosphodiesterase 9 (PDE9)
Therapeutic Target Database, clinical trial target

Gene: PDE9A
Synonyms: High affinity cGMPspecific 3',5'cyclic phosphodiesterase 9A; High affinity cGMP-specific 3',5'-cyclic phosphodiesterase 9A
Class: Phosphoric diester hydrolase
EC number: EC 3.1.4.35
Function: Highly specific: compared to other members of the cyclic nucleotide phosphodiesterase family, has the highest affinity and selectivity for cGMP. Specifically regulates natriuretic-peptide-dependent cGMP signaling in heart, acting as a regulator of cardiac hypertrophy in myocytes and muscle. Does not regulate nitric oxide-dependent cGMP in heart. Additional experiments are required to confirm whether its ability to hydrolyze natriuretic-peptide-dependent cGMP is specific to heart or is a general feature of the protein. In brain, involved in cognitive function, such as learning and long-term memory. Specifically hydrolyzes the second messenger cGMP, which is a key regulator of many important physiological processes.

Drugs by highest clinical status
Phase 2: PF-4447943 (inhibitor); ASP-4901 (inhibitor); E2027 (antagonist); BI-409306 (inhibitor); IMR-687; CRD-740
Phase 1: TT-00920
Investigative: PF-4181366 (inhibitor); SCH51866 (inhibitor)
